Regulator: mmu-miR-294-5p
Species: Mus musculus
Database: RegNetwork

Targets (26):
- Hdac1 (histone deacetylase 1)
- Lrrfip2 (leucine rich repeat (in FLII) interacting protein 2)
- Eef1a1 (eukaryotic translation elongation factor 1 alpha 1)
- Usp33 (ubiquitin specific peptidase 33)
- Col25a1 (collagen, type XXV, alpha 1)
- Rassf8 (Ras association (RalGDS/AF-6) domain family (N-terminal) member 8)
- Ubap1 (ubiquitin-associated protein 1)
- Hat1 (histone aminotransferase 1)
- Chst2 (carbohydrate sulfotransferase 2)
- Setd3 (SET domain containing 3)
- Zfp281 (zinc finger protein 281)
- Lats1 (large tumor suppressor)
- Hecw2 (HECT, C2 and WW domain containing E3 ubiquitin protein ligase 2)
- Pafah1b1 (platelet-activating factor acetylhydrolase, isoform 1b, subunit 1)
- Brd2 (bromodomain containing 2)
- Zc3h18 (zinc finger CCCH-type containing 18)
- Ppp4r3b (protein phosphatase 4 regulatory subunit 3B)
- Kdelr1 (KDEL (Lys-Asp-Glu-Leu) endoplasmic reticulum protein retention receptor 1)
- Atp6v1g1 (ATPase, H+ transporting, lysosomal V1 subunit G1)
- Arfgef1 (ARF guanine nucleotide exchange factor 1)
- Pten (phosphatase and tensin homolog)
- Camk4 (calcium/calmodulin-dependent protein kinase IV)
- Prr7 (proline rich 7 (synaptic))
- Plcb1 (phospholipase C, beta 1)
- Krit1 (KRIT1, ankyrin repeat containing)
- Pdcd7 (programmed cell death 7)
